bilirubin conjugation
Rattus norvegicus, Gene Ontology annotations

The chemical reactions and pathways resulting in the formation of bilirubin monoglucuronide or bilirubin diglucuronide, water-soluble derivatives of bilirubin.

Identifier: GO:0006789
Parent terms: is a porphyrin-containing compound catabolic process
Aspect: biological process
Evidence codes: ISO sequence orthology; TAS traceable author statement

Genes annotated directly (2):
- Slco1b2 (solute carrier organic anion transporter family member 1B2): acts upstream of or within, ISO
- Ugt1a1 (UDP glucuronosyltransferase family 1 member A1): acts upstream of or within, ISO | involved in, TAS PMID:11829457; ISO
